# oxidoreductase activity, acting on CH or CH2 groups, disulfide as acceptor

Organism: Sus scrofa
Source: Gene Ontology annotations
Aspect: molecular function
Evidence codes: IEA electronic annotation

Catalysis of an oxidation-reduction (redox) reaction in which a CH2 group acts as a hydrogen or electron donor and reduces a disulfide group.

Genes annotated directly (2):
- VKORC1 (vitamin K epoxide reductase complex subunit 1): enables, IEA
- VKORC1L1 (vitamin K epoxide reductase complex subunit 1 like 1): enables, IEA

Further genes annotated to more specific terms (4):
- I3LV77
- RRM1 (ribonucleotide reductase catalytic subunit M1)
- RRM2 (ribonucleotide reductase regulatory subunit M2)
- RRM2B (ribonucleotide reductase regulatory TP53 inducible subunit M2B)

Identifier: GO:0016728
Synonyms: oxidoreductase activity, acting on CH or CH2 groups, disulphide as acceptor
Parent terms: is a oxidoreductase activity, acting on CH or CH2 groups
Child terms with annotated genes: vitamin-K-epoxide reductase (warfarin-sensitive) activity (2); vitamin-K-epoxide reductase (warfarin-insensitive) activity (1); ribonucleoside-diphosphate reductase activity (4)
